GO term: ceramide-1-phosphate phosphatase activity
Species: Homo sapiens
Database: Gene Ontology annotations
Description: Catalysis of the reaction: ceramide-1-phosphate + H2O = ceramide+ phosphate.
Identifier: GO:0106235
Parent terms: is a lipid phosphatase activity
Aspect: molecular function
Evidence codes: IDA direct assay; IEA electronic annotation

Genes annotated directly (3):
- PLPP3 (phospholipid phosphatase 3): enables, IDA PMID:9705349; IEA
- PLPP2 (phospholipid phosphatase 2): enables, IDA PMID:9705349; IEA
- PLPP1 (phospholipid phosphatase 1): enables, IDA PMID:9705349; IEA
